Gene list: TG(14:1(9Z)/20:3n6/18:3(6Z,9Z,12Z))
Species: Homo sapiens
Database: Harmonizome dataset HMDB Metabolites of Enzymes
Link: http://www.hmdb.ca/metabolites/HMDB48147
Set type: metabolite
Association: protein-metabolite associations by manual literature curation
Measurement: association by literature curation

Genes (34):
- MOGAT1 (monoacylglycerol O-acyltransferase 1)
- PLB1 (phospholipase B1)
- LIPA (lipase A, lysosomal acid type)
- CD36 (CD36 molecule (CD36 blood group))
- LPL (lipoprotein lipase)
- APOC3 (apolipoprotein C3)
- SLC27A1 (solute carrier family 27 member 1)
- LIPG (lipase G, endothelial type)
- PNLIP (pancreatic lipase)
- PNPLA4 (patatin like domain 4, phospholipase and triacylglycerol lipase)
- LIPC (lipase C, hepatic type)
- DGAT1 (diacylglycerol O-acyltransferase 1)
- CPT1B (carnitine palmitoyltransferase 1B)
- APOB (apolipoprotein B)
- MOGAT2 (monoacylglycerol O-acyltransferase 2)
- PNLIPRP1 (pancreatic lipase related protein 1)
- APOE (apolipoprotein E)
- APOA1 (apolipoprotein A1)
- PNLIPRP2 (pancreatic lipase related protein 2 (gene/pseudogene))
- CETP (cholesteryl ester transfer protein)
- CEL (carboxyl ester lipase)
- CPT2 (carnitine palmitoyltransferase 2)
- P4HB (prolyl 4-hydroxylase subunit beta)
- LIPF (lipase F, gastric type)
- MTTP (microsomal triglyceride transfer protein)
- CPT1A (carnitine palmitoyltransferase 1A)
- DGAT2 (diacylglycerol O-acyltransferase 2)
- PNPLA3 (patatin like domain 3, 1-acylglycerol-3-phosphate O-acyltransferase)
- MGLL (monoglyceride lipase)
- CES1 (carboxylesterase 1)
- MOGAT3 (monoacylglycerol O-acyltransferase 3)
- APOA5 (apolipoprotein A5)
- APOA4 (apolipoprotein A4)
- LIPE (lipase E, hormone sensitive type)
